Organism: Mus musculus
Source: Alliance of Genome Resources curated wild-type expression
Aspect: anatomical structure
Further genes annotated only to more specific terms: 4147

Genes expressed here (16):
- Adh1 (alcohol dehydrogenase 1 (class I)): (TS19, immunohistochemistry) PMID:9733106; (TS20, immunohistochemistry) PMID:9733106
- Adh7 (alcohol dehydrogenase 7 (class IV), mu or sigma polypeptide): (TS19, immunohistochemistry) PMID:9733106; (TS20, immunohistochemistry) PMID:9733106
- Adipor1 (adiponectin receptor 1): (TS20, RNA in situ) PMID:15939384
- Adipor2 (adiponectin receptor 2): (TS20, RNA in situ) PMID:15939384
- Cacna1d (calcium channel, voltage-dependent, L type, alpha 1D subunit): (TS20, RNA in situ) PMID:19959638
- Cyp11a1 (cytochrome P450, family 11, subfamily a, polypeptide 1): (TS19, RNA in situ) PMID:15581876
- Dtna (dystrobrevin alpha): (TS20, immunohistochemistry) PMID:15261837
- Esrrb (estrogen related receptor, beta): (TS20, RNA in situ) PMID:18179891
- Fos (Fos proto-oncogene, AP-1 transcription factor subunit): (TS26, immunohistochemistry) PMID:33504846
- Hic1 (hypermethylated in cancer 1): (TS19, RNA in situ) PMID:10072440; (TS20, RNA in situ) PMID:10072440
- Hsd3b1 (hydroxy-delta-5-steroid dehydrogenase, 3 beta- and steroid delta-isomerase 1): (TS20, RNA in situ) PMID:9303351
- Nr5a1 (nuclear receptor subfamily 5, group A, member 1): (TS17, RNA in situ) PMID:16003771
- Pcna (proliferating cell nuclear antigen): (TS19, immunohistochemistry) PMID:16920405
- Smad2 (SMAD family member 2): (TS20, immunohistochemistry) PMID:12799085
- Tgif2 (TGFB-induced factor homeobox 2): (TS20, RNA in situ) PMID:15749073
- Tspyl2 (TSPY-like 2): (TS19, immunohistochemistry) PMID:12619135; (TS20, immunohistochemistry) PMID:12619135

Structure: endocrine gland
Identifier: EMAPA:35999
Parent terms: is a gland; part of endocrine system
Child terms with annotated genes: thyroid gland (1874); adrenal gland (2724); pineal gland (35); parathyroid gland (523); endocrine pancreas (185); pituitary gland (2622); neuroendocrine gland (13)
